GO term: hypoxanthine transport
Species: Arabidopsis thaliana
Database: Gene Ontology annotations
Description: The directed movement of hypoxanthine, 6-hydroxypurine, into, out of or within a cell, or between cells, by means of some agent such as a transporter or pore.
Identifier: GO:0035344
Synonyms: 6-hydroxypurine transport; hypoxanthine transmembrane transport
Parent terms: is a purine nucleobase transport
Aspect: biological process
Evidence codes: IDA direct assay

Genes annotated directly (2):
- NAT12 (nucleobase-ascorbate transporter 12): acts upstream of or within, IDA PMID:25135661
- PDE135 (Xanthine/uracil permease family protein): acts upstream of or within, IDA PMID:25135661
